increased erythroblast number
Mus musculus (genes given as human orthologs), Harmonizome dataset MPO Gene-Phenotype Associations

greater number of the nucleated precursor of erythrocytes (Mammalian Phenotype Ontology, MP_0011178)

Link: http://www.informatics.jax.org/searches/Phat.cgi?id=MP:0011178
Set type: phenotype
Association: gene-phenotype associations from phenotyping studies of knockout mice
Measurement: association by various assays depending on phenotype

Genes (11):
ANK1 PDGFB CD59 SPTA1 PKLR LCN2 TTC7A KLF1 UNC93B1 DCC KIT
